bHLH transcription factor binding
Macaca mulatta, Gene Ontology annotations

Binding to a basic Helix-Loop-Helix (bHLH) superfamily of transcription factors, important regulatory components in transcriptional networks of many developmental pathways.

Identifier: GO:0043425
Parent terms: is a DNA-binding transcription factor binding
Child terms with annotated genes: MRF binding (3)
Aspect: molecular function
Evidence codes: IEA electronic annotation

Genes annotated directly: enables, IEA (21):
ASCL1, ASCL2, BHLHE41, FIGLA, FOXH1, HAND1, ID3, IKZF4, ISL1, LMO2, MAP3K10, MYOD1, NCAPG2, SCX, SIRT1, SMAD3, TCF12, TCF15, TCF21, TCF3, USF1

Further genes annotated to more specific terms (2):
CREBBP, KDM1A
